amyotrophic lateral sclerosis type 20
Rattus norvegicus, Rat Genome Database disease ontology annotations

An amyotrophic lateral sclerosis with juvenile onset that has material basis in mutation in the HNRNPA1 gene on chromosome 12.

Identifier: DOID:0060211
Synonyms: ALS20; amyotrophic lateral sclerosis 20
Parent terms: is a amyotrophic lateral sclerosis
Evidence codes: ISO sequence orthology

Genes annotated directly (1):
- Hnrnpa1 (heterogeneous nuclear ribonucleoprotein A1): ISO from OMIM; ISO from ClinVar PMID:25741868
